GO term: ISG15-protein conjugation
Species: Bos taurus
Database: Gene Ontology annotations
Description: The covalent addition to a protein of ISG15, a ubiquitin-like protein.
Identifier: GO:0032020
Parent terms: is a protein modification by small protein conjugation
Aspect: biological process
Evidence codes: IBA biological aspect of ancestor; IEA electronic annotation; ISS sequence or structural similarity

Genes annotated directly (5):
- UBE2L6 (ubiquitin conjugating enzyme E2 L6): involved in, IBA
- HERC5 (HECT and RLD domain containing E3 ubiquitin protein ligase 5): involved in, IBA; IEA
- UBA7 (ubiquitin like modifier activating enzyme 7): involved in, IBA; IEA
- UBE2E1 (ubiquitin conjugating enzyme E2 E1): involved in, IBA
- ISG15 (ISG15 ubiquitin like modifier): involved in, ISS; IBA; IEA
